GO term: peptidyl-lysine oxidation
Species: Homo sapiens
Database: Gene Ontology annotations
Description: The oxidation of the terminal amino-methylene groups of peptidyl-L-lysine or peptidyl-5-hydroxy-L-lysine to aldehyde groups to form allysine or hydroxyallysine residues, respectively; these are intermediates in the formation of covalent cross-links between adjacent polypeptide chains in proteins such as collagens.
Identifier: GO:0018057
Parent terms: is a protein oxidation; is a peptidyl-lysine modification
Aspect: biological process
Evidence codes: IDA direct assay

Genes annotated directly (3):
- LOXL2 (lysyl oxidase like 2): involved in, IDA PMID:25959397; IDA PMID:27735137; IDA PMID:29581294
- LOXL3 (lysyl oxidase like 3): involved in, IDA PMID:28065600
- LOX (lysyl oxidase): involved in, IDA PMID:31152061
